# phospholipid transfer activity (GO:0120014)

Organism: Mus musculus
Source: miEAA, GO Annotations indirect mature

microRNAs (5):
mmu-miR-381-3p mmu-miR-467f mmu-miR-539-3p mmu-miR-669b-5p mmu-miR-669m-3p
